# dilated cardiomyopathy 1X

Organism: Xenopus laevis
Source: Alliance of Genome Resources disease annotations
Evidence codes: IEA electronic annotation

A dilated cardiomyopathy that has material basis in mutation in the FKTN gene on chromosome 9q31.

Associated genes (1):
- fktn.S (fukutin S homeolog): implicated via orthology, IEA based on FKTN (Hsa)

Identifier: DOID:0110444
Synonyms: CMD1X; dilated cardiomyopathy, with mild or no proximal muscle weakness
Parent terms: is a autosomal recessive disease; is a dilated cardiomyopathy
